# SmoothMuscle

Organism: Homo sapiens
Source: Enrichr library Human Gene Atlas
Set type: genes expressed above or below average in a tissue or tissue sample
Resource: http://biogps.org/downloads/

Genes (362):
TGFBR2, CA12, ARSJ, EFEMP1, TPBG, HSPG2, IL24, SIPA1L1, TNFRSF10B, GBE1, TWSG1, SYNC, TMED1, SLC9D1, ITGA5, C11orf24, ITGB1, CHPF2, RAI14, PTGS2, MCFD2, TMEM263, DLC1, ATP6V0E1, DHRS3,
PAMR1, IGFBP4, CCL8, POFUT2, ARPC1A, PYCR1, TP53I3, MYH10, TTYH3, SEC24D, OR51G1, SEC23A, IL11, AXL, PDLIM5, KRT3, FBN1, SERPINH1, COL1A1, CD200, NF2, CALD1, SPARC, SERPINE1, QSOX1,
MARVELD1, BMP2, LOXL1, BPNT2, PLOD2, RPL27A, NRP1, RAB13, DSE, TMSB10, PLA2G4A, LOC493869, MCU, F2R, SEC61A1, ARHGAP29, CXCL6, CDKN1A, ARCN1, GOLGA5, GTF2H5, COLGALT1, MYO1B, GFPT1, WDR1,
AVEN, NFIB, LGALS1, C1orf54, CSF3, LOC339123, RBFOX2, EHD2, FNDC3B, PCOLCE, RPS27L, TRAM2, LOXL2, NME7, CCL11, LMAN1, P3H4, MYOF, GLT8D2, DIRAS2, MEDAG, PDGFC, COL6A2, SGCE, ST3GAL1,
FOSL2, GPR176, PLIN3, LYPD1, INHBA, TIMP1, KDELR3, TNFAIP6, ADAM9, KDELR1, MYDGF, B4GALT1, RHOC, PDLIM7, UAP1, EIF5A, SUPT6H, KDELR2, ABCA1, SEC31A, CDC42EP2, PGM3, LOC92689, TGIF1, FUT8,
PLOD1, TGFB2, BDKRB2, WDFY1, MFAP2, DNAJC10, CCN2, LIF, C6orf62, PLAUR, STC1, LOX, ADGRL2, ADGRL4, GPC6, P4HA2, TPM1, AP3B1, LRP12, SGCB, YIPF5, CDH11, COL16A1, COL6A1, MFAP5,
IGF2BP2, CBR3, HGF, WIPI1, GLIPR1, TXN, GFPT2, SEPTIN10, SLC38A2, NAV1, THBS1, LTBP2, SLC39A14, FAP, ITGAV, ACO1, SLC2A10, NPAS2, F2RL1, FN1, CNOT12, RAB31, PTGFRN, CCDC80, MXRA7,
SEPTIN2, DBN1, FOXD1, P4HA1, IL1B, RRAS2, TGFBI, ALDH1A3, STC2, TXNRD1, CXCL2, ABL1, CALU, VEGFC, TAX1BP3, COPB2, KLHL5, NUDT2, MPZL1, RPL14, CD59, ARID5B, ARF4, RAB32, GREM1,
CCL7, BDKRB1, RIOK2, PDHB, FKBP9, COL3A1, MICAL2, DRAM1, PTGIS, RCN1, CDH2, P3H1, CXCL8, HSP90B1, GOLT1B, ARL2BP, CLMP, BNIP3, PAPSS2, NECTIN2, EIF4B, MRC2, EXT2, MMP14, FKBP14,
SOCS5, ASPH, TULP3, TFPI2, RAB1A, VPS37A, EXT1, WWTR1, LAMB1, RAB2A, TFG, ACTN1, ADGRD1, LHFPL2, SLC35B2, ZFHX4, EFEMP2, CKAP4, THBS2, TWF1, SH3BP4, OSMR, RALA, LAMC1, SRPX2,
PID1, CXCL5, CSNK1A1, POSTN, SMURF2, FST, NPM1, RCN3, NOP16, SHC1, DAPK3, COL13A1, ATP2C1, CXCL1, IL33, ZMYM4, GYS1, SLC16A3, EMC1, LRRC17, PARVA, ADAM19, FKBP1A, PTGES, RARS1,
BDNF, PDIA6, CDH6, ALCAM, PTX3, RPS11, SULF1, PLK2, ZMAT3, ICAM1, COL1A2, FAM114A1, IER3IP1, SRPX, BCAT1, MARCKS, COL5A1, CCN1, APLP2, GALNT2, NEDD4, FKBP10, TMEM165, CUL7, TCEAL9,
RPL38, LINC00312, MRPL52, MTMR2, HIF1A, LDHA, COL5A2, IL6, SNX7, CEMIP, CTTN, HDLBP, DOCK7, BMP6, CXCL3, SZRD1, DPP4, FGF2, GNG11, SPHK1, FERMT2, MMP2, EMILIN1, ENAH, TPM4,
NQO1, SEC22B, CLIC4, GUK1, ADORA2B, HEG1, MMP3, CAVIN1, LTBP1, C1QTNF1, TMEM132A, ASB1, LACTB, ZC3H12A, RND3, SEC61G, TUBB6, IGFBP6, RIPK2, FUCA2, DPY19L1, PTGS1, PXDN, FSTL1, IL6ST,
PGK1, ATP13A3, EDIL3, C5orf46, PLS3, LAMA4, DEF8, MMP1, SMAD3, SAR1A, ANXA10, CCL2
